Human adenovirus 54 pIVa2
Homo sapiens, Enrichr library Virus-Host PPI P-HIPSTer 2020

Set type: human proteins that interact, or are predicted to interact, with a virus or viral protein
Resource: http://phipster.org/

Genes (45):
- CSNK2A1 (casein kinase 2 alpha 1)
- SUMO2 (small ubiquitin like modifier 2)
- UBC (ubiquitin C)
- ABCC10 (ATP binding cassette subfamily C member 10)
- EZR (ezrin)
- STAT3 (signal transducer and activator of transcription 3)
- ABCC1 (ATP binding cassette subfamily C member 1 (ABCC1 blood group))
- ABCE1 (ATP binding cassette subfamily E member 1)
- ABCC8 (ATP binding cassette subfamily C member 8)
- ABCC11 (ATP binding cassette subfamily C member 11)
- TK1 (thymidine kinase 1)
- ABCC9 (ATP binding cassette subfamily C member 9)
- VCP (valosin containing protein)
- CBL (Cbl proto-oncogene)
- ABCA7 (ATP binding cassette subfamily A member 7)
- ABCD4 (ATP binding cassette subfamily D member 4)
- ABCC6 (ATP binding cassette subfamily C member 6)
- RAD23B (RAD23 nucleotide excision repair protein B)
- ABCC12 (ATP binding cassette subfamily C member 12)
- TAP1 (transporter 1, ATP binding cassette subfamily B member)
- GRB2 (growth factor receptor bound protein 2)
- ABCA2 (ATP binding cassette subfamily A member 2)
- ESR1 (estrogen receptor 1)
- ABCG4 (ATP binding cassette subfamily G member 4)
- ABCG8 (ATP binding cassette subfamily G member 8)
- STAT1 (signal transducer and activator of transcription 1)
- ABCC5 (ATP binding cassette subfamily C member 5)
- TAP2 (transporter 2, ATP binding cassette subfamily B member)
- FN1 (fibronectin 1)
- ATM (ATM serine/threonine kinase)
- UBD (ubiquitin like modifier D)
- ABCB8 (ATP binding cassette subfamily B member 8)
- TERF2 (telomeric repeat binding factor 2)
- NPM1 (nucleophosmin 1)
- OPA1 (OPA1 mitochondrial dynamin like GTPase)
- GSK3B (glycogen synthase kinase 3 beta)
- MSH2 (mutS homolog 2)
- BRCA1 (BRCA1 DNA repair associated)
- MSN (moesin)
- ABCA6 (ATP binding cassette subfamily A member 6)
- CFTR (CF transmembrane conductance regulator)
- ABCB11 (ATP binding cassette subfamily B member 11)
- SRC (SRC proto-oncogene, non-receptor tyrosine kinase)
- ABCA9 (ATP binding cassette subfamily A member 9)
- ABCC3 (ATP binding cassette subfamily C member 3)
